Organism: Mus musculus
Source: miEAA, miRTarBase mature

microRNAs (5):
mmu-miR-653-5p, mmu-miR-466l-5p, mmu-miR-466d-5p, mmu-miR-466i-5p, mmu-miR-466k

microRNA set: Rara
